microRNA set: NONHSAG022906
Species: Homo sapiens
Database: miEAA, NPInter mature

microRNAs (3):
hsa-miR-342-3p, hsa-miR-377-3p, hsa-miR-338-3p
